GO term: cyclin-dependent protein serine/threonine kinase inhibitor activity
Species: Saccharomyces cerevisiae S288C
Database: Gene Ontology annotations
Description: Binds to and stops, prevents or reduces the activity of a cyclin-dependent protein serine/threonine kinase.
Identifier: GO:0004861
Synonyms: cyclin dependent protein kinase inhibitor activity
Parent terms: is a cyclin-dependent protein serine/threonine kinase regulator activity; is a protein serine/threonine kinase inhibitor activity
Aspect: molecular function
Evidence codes: IDA direct assay; IMP mutant phenotype; ISS sequence or structural similarity

Genes annotated directly (6):
- CIP1 (Cip1p): enables, IDA (has input cyclin-dependent protein kinase holoenzyme complex) PMID:27005485
- SIC1 (cyclin-dependent protein serine/threonine kinase inhibiting protein SIC1): enables, IDA PMID:7954792; IDA (has input CDC28) PMID:8421781
- SPL2 (Spl2p): enables, ISS PMID:9475719
- CDC6 (AAA family ATPase CDC6): enables, IMP (part of negative regulation of cyclin-dependent protein serine/threonine kinase activity; has input SGD:S000218090) PMID:11460169; IDA (part of negative regulation of cyclin-dependent protein serine/threonine kinase activity; has input SGD:S000218090) PMID:8930895
- FAR1 (cyclin-dependent protein serine/threonine kinase inhibiting protein FAR1): enables, IDA PMID:8066461
- PHO81 (Pho81p): enables, IMP PMID:11069666; IMP (part of cellular response to phosphate starvation; has input cyclin-dependent protein kinase holoenzyme complex) PMID:7939631
